PRKD1 (protein kinase D1)
Homo sapiens, KEA3, PIPs library

Content: binding partners predicted by PIPs

Interacting proteins (37):
- FOSL2 (FOS like 2, AP-1 transcription factor subunit)
- FGR (FGR proto-oncogene, Src family tyrosine kinase)
- KLK3 (kallikrein related peptidase 3)
- STAT5B (signal transducer and activator of transcription 5B)
- ERBB2 (erb-b2 receptor tyrosine kinase 2)
- ERBB3 (erb-b2 receptor tyrosine kinase 3)
- BLNK (B cell linker)
- SHC3 (SHC adaptor protein 3)
- KLF13 (KLF transcription factor 13)
- ZAP70 (zeta chain of T cell receptor associated protein kinase 70)
- CDK7 (cyclin dependent kinase 7)
- RASA1 (RAS p21 protein activator 1)
- HDAC4 (histone deacetylase 4)
- GRK2 (G protein-coupled receptor kinase 2)
- STAT5A (signal transducer and activator of transcription 5A)
- GRIN2D (glutamate ionotropic receptor NMDA type subunit 2D)
- SH3BP2 (SH3 domain binding protein 2)
- PDLIM5 (PDZ and LIM domain 5)
- FOS (Fos proto-oncogene, AP-1 transcription factor subunit)
- MAPK3 (mitogen-activated protein kinase 3)
- JAK2 (Janus kinase 2)
- JAK1 (Janus kinase 1)
- PRKD3 (protein kinase D3)
- RHOB (ras homolog family member B)
- PDPK1 (3-phosphoinositide dependent protein kinase 1)
- YWHAB (tyrosine 3-monooxygenase/tryptophan 5-monooxygenase activation protein beta)
- FYN (FYN proto-oncogene, Src family tyrosine kinase)
- EIF2S2 (eukaryotic translation initiation factor 2 subunit beta)
- CRKL (CRK like proto-oncogene, adaptor protein)
- SYK (spleen associated tyrosine kinase)
- PTPN4 (protein tyrosine phosphatase non-receptor type 4)
- GRB2 (growth factor receptor bound protein 2)
- LYN (LYN proto-oncogene, Src family tyrosine kinase)
- ARHGEF7 (Rho guanine nucleotide exchange factor 7)
- PTPN2 (protein tyrosine phosphatase non-receptor type 2)
- BTK (Bruton tyrosine kinase)
- VAV1 (vav guanine nucleotide exchange factor 1)
